# Zimeldine

Organism: Homo sapiens
Source: DSigDB
Evidence: ChEMBL activity

Targets (1):
- DRD1 (dopamine receptor D1): Potency 12589.3 nM
